PMC6547541-13059 2019 1713 MOESM2 ESM.xlsx-Betw DN-Unnamed 86
Homo sapiens, Enrichr library Rummagene signatures

Study: PMC6547541
Set type: gene sets mined from supplementary tables of open-access papers
Resource: https://rummagene.com/

Labelled down (18):
NME1-NME2, NME2, NME2P1, NPNT, NR5A2, PKHD1, POLDIP3, PRKRA, SLC9A1, SMG5, TANK, TRADD, UBAP2, YAP1, YTHDF2, YWHAQ, ZC3H12A, ZNF207
